Organism: Mus musculus
Source: MSigDB 2026.2.Mm, Mammalian Phenotype Ontology

Members (52):
Adrm1, Bicra, Brs3, Cort, Cpe, Ctcf, Dmd, Drd2, Egr1, Fgf21, Foxa1, Gabrb1, Ggt1, Ghr, Ghrh, Ghrhr, Ghsr, Hmx3, Hnf1a, Htr2c, Igf1, Insm1, Jund, Lats1, Leap2,
Lhx3, Lhx4, Lmna, Mbd5, Mboat4, Mex3c, Mir205hg, Npy2r, Pax6, Pcsk1, Phf6, Pou1f1, Prop1, Rasgrf1, Rims2, Serp1, Slc39a14, Socs2, Sox2, Sox3, Sst, St3gal4, Stat3, Stat5b, Tpst2,
Zfhx3, Zmpste24

Gene list: MP_ABNORMAL_GROWTH_HORMONE_LEVEL
anomalous concentration of the hormone that promotes body growth, fat mobilization, and inhibition of glucose utilization
Exact source: MP:0003968
